GO term: regulation of sister chromatid segregation
Species: Homo sapiens
Database: Gene Ontology annotations
Description: Any process that modulates the frequency, rate or extent of sister chromatid segregation.
Identifier: GO:0033045
Parent terms: is a regulation of chromosome organization; is a regulation of chromosome segregation
Regulates: regulates sister chromatid segregation
Child terms with annotated genes: negative regulation of sister chromatid segregation (32); regulation of mitotic sister chromatid segregation (66); metaphase/anaphase transition of cell cycle (7); regulation of metaphase/anaphase transition of cell cycle (104)
Aspect: biological process
Evidence codes: IBA biological aspect of ancestor; IEA electronic annotation; IMP mutant phenotype

Genes annotated directly (2):
- BUB1B (BUB1 mitotic checkpoint serine/threonine kinase B): involved in, IEA
- RMI2 (RecQ mediated genome instability 2): involved in, IMP PMID:27977684; IBA

Further genes annotated to more specific terms (114):
- ACTB (actin beta)
- ACTL6A (actin like 6A)
- ACTL6B (actin like 6B)
- ANAPC1 (anaphase promoting complex subunit 1)
- ANAPC11 (anaphase promoting complex subunit 11)
- ANAPC15 (anaphase promoting complex subunit 15)
- ANAPC2 (anaphase promoting complex subunit 2)
- ANAPC4 (anaphase promoting complex subunit 4)
- ANAPC5 (anaphase promoting complex subunit 5)
- ANAPC7 (anaphase promoting complex subunit 7)
- APC (APC regulator of Wnt signaling pathway)
- ARID1A (AT-rich interaction domain 1A)
- ARID1B (AT-rich interaction domain 1B)
- ARID2 (AT-rich interaction domain 2)
- ATM (ATM serine/threonine kinase)
- AURKB (aurora kinase B)
- AURKC (aurora kinase C)
- BCL7A (BAF chromatin remodeling complex subunit BCL7A)
- BCL7B (BAF chromatin remodeling complex subunit BCL7B)
- BCL7C (BAF chromatin remodeling complex subunit BCL7C)
- BECN1 (beclin 1)
- BIRC5 (baculoviral IAP repeat containing 5)
- BRD7 (bromodomain containing 7)
- BUB1 (BUB1 mitotic checkpoint serine/threonine kinase)
- BUB3 (BUB3 mitotic checkpoint protein)
- CCNB1 (cyclin B1)
- CDC16 (cell division cycle 16)
- CDC20 (cell division cycle 20)
- CDC23 (cell division cycle 23)
- CDC27 (cell division cycle 27)
- CDC6 (cell division cycle 6)
- CDCA8 (cell division cycle associated 8)
- CDK1 (cyclin dependent kinase 1)
- CDK5RAP2 (CDK5 regulatory subunit associated protein 2)
- CENPE (centromere protein E)
- CENPF (centromere protein F)
- CHFR (checkpoint with forkhead and ring finger domains)
- CUL3 (cullin 3)
- DLGAP5 (DLG associated protein 5)
- DPF1 (double PHD fingers 1)
- DPF2 (double PHD fingers 2)
- DPF3 (double PHD fingers 3)
- DUSP1 (dual specificity phosphatase 1)
- DYNC1H1 (dynein cytoplasmic 1 heavy chain 1)
- DYNC1I1 (dynein cytoplasmic 1 intermediate chain 1)
- DYNC1I2 (dynein cytoplasmic 1 intermediate chain 2)
- DYNC1LI1 (dynein cytoplasmic 1 light intermediate chain 1)
- DYNLL1 (dynein light chain LC8-type 1)
- DYNLL2 (dynein light chain LC8-type 2)
- DYNLRB1 (dynein light chain roadblock-type 1)
- DYNLRB2 (dynein light chain roadblock-type 2)
- DYNLT1 (dynein light chain Tctex-type 1)
- DYNLT3 (dynein light chain Tctex-type 3)
- ESPL1 (extra spindle pole bodies like 1, separase)
- FBXO5 (F-box protein 5)
- GEN1 (GEN1 structure-specific endonuclease)
- HASPIN (histone H3 associated protein kinase)
- HECW2 (HECT, C2 and WW domain containing E3 ubiquitin protein ligase 2)
- HNRNPU (heterogeneous nuclear ribonucleoprotein U)
- IK (IK cytokine)
- INCENP (inner centromere protein)
- KAT2B (lysine acetyltransferase 2B)
- KAT5 (lysine acetyltransferase 5)
- KLHL22 (kelch like family member 22)
- KNL1 (kinetochore scaffold 1)
- KNTC1 (kinetochore associated 1)
- LCMT1 (leucine carboxyl methyltransferase 1)
- MAD1L1 (mitotic arrest deficient 1 like 1)
- MAD2L1 (mitotic arrest deficient 2 like 1)
- MAD2L1BP (MAD2L1 binding protein)
- MAD2L2 (mitotic arrest deficient 2 like 2)
- MAP3K20 (mitogen-activated protein kinase kinase kinase 20)
- MAPK15 (mitogen-activated protein kinase 15)
- MOS (MOS proto-oncogene, serine/threonine kinase)
- NDC80 (NDC80 kinetochore complex component)
- NEK6 (NIMA related kinase 6)
- NSMCE2 (NSE2 SUMO ligase component of SMC5/6 complex)
- NUF2 (NUF2 component of NDC80 kinetochore complex)
- NUMA1 (nuclear mitotic apparatus protein 1)
- PBRM1 (polybromo 1)
- PHF10 (PHD finger protein 10)
- PLK1 (polo like kinase 1)
- PRAP1 (proline rich acidic protein 1)
- PRP4K (pre-mRNA processing factor kinase PRP4K)
- RAD21 (RAD21 cohesin complex component)
- RB1 (RB transcriptional corepressor 1)
- RIOK2 (RIO kinase 2)
- SIRT1 (sirtuin 1)
- SKA1 (spindle and kinetochore associated complex subunit 1)
- SKA3 (spindle and kinetochore associated complex subunit 3)
- SMARCA2 (SWI/SNF related BAF chromatin remodeling complex subunit ATPase 2)
- SMARCA4 (SWI/SNF related BAF chromatin remodeling complex subunit ATPase 4)
- SMARCB1 (SWI/SNF related BAF chromatin remodeling complex subunit B1)
- SMARCC1 (SWI/SNF related BAF chromatin remodeling complex subunit C1)
- SMARCC2 (SWI/SNF related BAF chromatin remodeling complex subunit C2)
- SMARCD1 (SWI/SNF related BAF chromatin remodeling complex subunit D1)
- SMARCD2 (SWI/SNF related BAF chromatin remodeling complex subunit D2)
- SMARCD3 (SWI/SNF related BAF chromatin remodeling complex subunit D3)
- SMARCE1 (SWI/SNF related BAF chromatin remodeling complex subunit E1)
- SPC24 (SPC24 component of NDC80 kinetochore complex)
- SPC25 (SPC25 component of NDC80 kinetochore complex)
- SPDL1 (spindle apparatus coiled-coil protein 1)
- TACC3 (transforming acidic coiled-coil containing protein 3)
- TEX14 (testis expressed 14, intercellular bridge forming factor)
- TPR (translocated promoter region, nuclear basket protein)
- TRIP13 (thyroid hormone receptor interactor 13)
- TTK (TTK protein kinase)
- UBE2C (ubiquitin conjugating enzyme E2 C)
- USP44 (ubiquitin specific peptidase 44)
- XRCC3 (X-ray repair cross complementing 3)
- ZNF207 (zinc finger protein 207)
- ZW10 (zw10 kinetochore protein)
- ZWILCH (zwilch kinetochore protein)
- ZWINT (ZW10 interacting kinetochore protein)
